Set: PMC7251796-INI887411 Supplementary material2.xls-DEGs Of GSE64457-down-regulated Genes
Species: Homo sapiens
Database: Enrichr library Rummagene signatures
Study: PMC7251796, GSE64457
Set type: gene sets mined from supplementary tables of open-access papers
Resource: https://rummagene.com/

Labelled down (372):
OGFRL1, FMR1, RPS6KA5, NLRP1, IFIT1B, MX1, APOL1, FAM185A, DTX4, CRIM1, DAPP1, SLC5A3, TTF1, HAPSTR1, TRANK1, VIRMA, KY, PPIG, BBIP1, CBFA2T3, HSH2D, ABCF1, NDEL1, GARRE1, ZNF99,
LY75, PDCD6, DCUN1D1, ABI1, SPAG9, CXCL6, UBN2, LRRC37A2, PRF1, CLN6, CLEC7A, HBB, PARP8, ZNF148, PAQR7, PTPRC, IFIT1, STAT1, USP15, CCR3, SP140, HBA1, BCOR, FCGR2B, ZNF652,
TAGAP, PTTG1, IFIT3, TOPORS, RAB22A, LAMP2, ZNF728, NR2C2, CDK19, LRRC37A, BAZ2B, TRERF1, ZNF718, RBM25, FAM174A, PARP9, CRIPT, MPZL2, PTPRO, SEC14L1, MAP3K13, CNDP2, ZNF208, CRNKL1, PPHLN1,
SCLT1, ATOSA, HBA2, LRRC37A3, DOCK5, ABTB3, HNRNPR, ZNF716, MED25, ZEB1, ZNF732, APOL2, SDE2, TIMM23, HEY1, MX2, LYSMD2, NARS1, XRN1, SERPING1, PTTG3P, MEGF6, FGL2, TATDN3, TNFRSF10A,
IDO1, STX7, LYST, RUNX2, SPP1, TBL1XR1, BCLAF1, HBE1, DNAAF11, SSR1, STN1, ZCCHC2, SNCA, CXCL5, FRY, CYSLTR1, TMOD2, DUSP6, MORF4L2, FOXN3, TIMM23B, HSP90B2P, P2RY10, ATG16L2, CRACDL,
PRKAG2, NHS, CNOT6L, PLEKHO1, RNASEH2B, HSP90B1, PIGX, ASF1B, TENT5C, SLC9A7, CIITA, ZNF490, NBR1, TAP2, CYLD, BTN2A2, RPGRIP1, PCGF5, TSPAN13, PARP14, GAB1, RFFL, CALCOCO2, SCARF1, FCGR2C,
CTDSPL2, ARHGEF12, ZNF107, ZCCHC7, CALHM6, TACC1, CWF19L2, TUT7, SFT2D2, LRRC37B, TGIF2, GPX3, LAMP3, GBP5, CASS4, FMNL3, KDM5A, ZNF329, PNISR, EIF4EBP2, PRDM1, ZSCAN18, CLCN4, KSR1, APOL4,
TNFRSF10C, BOD1L1, ZNF274, APOL3, EPHB1, PML, FUCA1, PAK1, TRIM13, RPAP3, CTSS, HNRNPH3, CELF2, NSFL1C, ARRDC3, ACVR2A, TXNDC16, STK4, TMCC1, SDC2, IQCE, HLA-DRA, FANCD2, REX1BD, TEX261,
MYO5C, TMEM123, PRKDC, CDH2, STK24, FLVCR1, CD74, PPP1R12B, RIGI, GSE1, NHSL2, PDCD4, TNFRSF10B, CHST11, SP140L, MAP4K4, SHFL, TNFRSF10D, CCDC146, ARFIP1, MPRIP, PDE4B, ANKUB1, VPS41, MTHFSD,
SYNE2, ZNF235, FUNDC1, ANXA11, TRIM56, JMJD1C, DNAJB5, AGO3, BRI3BP, ADK, ARL5A, GNRH1, SRGAP2, MKLN1, NUB1, TM9SF3, IL1RAP, CD4, LZTFL1, FCGR2A, RPGR, WIPF2, TP53INP2, PRR5L, BTN2A1,
YEATS2, MPEG1, SPECC1, MTURN, JAK1, SET, SMCHD1, SPDYE4, ESS2, ARHGEF40, FAM117B, TAF4, PLEKHG3, ITGA4, SIPA1L1, NFIC, ZNF595, MFAP1, ZHX2, WBP11, EIF2AK2, TPCN2, EVI5, HOXA2, HBD,
LRRC18, ANGPT1, MAP7, TCP11L2, ZNF90, SMC4, CACNB4, SSPN, RELL1, BTN2A3P, ADAM28, HINT3, PKN2, ZNF708, METTL21A, VPS37A, AKT1, DGLUCY, PTTG2, RAPGEF2, LY75-CD302, TTC22, QKI, NEDD9, PSME2,
RAB21, AMMECR1, NUDT3, ARRB1, FCMR, KCTD20, TMEM268, PRSS33, CREB1, LIG3, CYSLTR2, SLC25A28, ZNF117, IFIT2, KIT, TBC1D22A, ATP2B1, CPPED1, SULF2, BMF, HIVEP2, N4BP2L1, WDFY1, CYB561, MAML2,
RIF1, EIF5B, SYMPK, TIGD3, OGA, TRAF3IP2, ZNF729, PHOSPHO1, GNG7, CSF1R, PANK2, HLA-DQB2, LPIN2, ZNF91, LRRTM2, HLA-DMA, WIPI2, DICER1, ZNF585A, HLA-DQB1, WLS, ZNF726, RICTOR, UBR2, MAPK8,
ACTR2, CEP63, MEF2C, GNB4, NUP160, SETSIP, ZNF585B, MICAL2, CHI3L1, HVCN1, CFLAR, ST8SIA4, RBM4B, TREX1, PELI1, SUPT20H, RUBCN, POLB, MED31, TGM3, ERCC1, RABGAP1L
